Organism: Escherichia coli K-12
Source: Gene Ontology annotations
Aspect: biological process
Evidence codes: IEA electronic annotation

Genes annotated directly (3):
- ais: involved in, IEA
- lapA: involved in, IEA
- lapB: involved in, IEA

Further genes annotated to more specific terms (58):
- arnA (fused UDP-4-amino-4-deoxy-L-arabinose formyltransferase/UDP-glucuronate dehydrogenase)
- arnB (UDP-4-amino-4-deoxy-L-arabinose aminotransferase)
- arnC (undecaprenyl-phosphate 4-deoxy-4-formamido-L-arabinose transferase)
- arnD (putative 4-deoxy-4-formamido-L-arabinose-phosphoundecaprenol deformylase ArnD)
- arnE (undecaprenyl-phosphate-alpha-L-Ara4N flippase - ArnE subunit)
- arnF (undecaprenyl-phosphate-alpha-L-Ara4N flippase - ArnF subunit)
- arnT (lipid IVA 4-amino-4-deoxy-L-arabinosyltransferase)
- eptA (phosphoethanolamine transferase EptA)
- eptC (phosphoethanolamine transferase EptC)
- galF (UTP:glucose-1-phosphate uridylyltransferase, low activity)
- galU (UTP--glucose-1-phosphate uridylyltransferase)
- glf (UDP-galactopyranose mutase)
- gmhA (D-sedoheptulose 7-phosphate isomerase)
- gmhB (D-glycero-beta-D-manno-heptose-1,7-bisphosphate 7-phosphatase)
- gutQ (D-arabinose 5-phosphate isomerase GutQ)
- hldE (fused heptose 7-phosphate kinase/heptose 1-phosphate adenyltransferase)
- kdsA (3-deoxy-D-manno-octulosonate 8-phosphate synthase)
- kdsB (3-deoxy-manno-octulosonate cytidylyltransferase)
- kdsC (3-deoxy-D-manno-octulosonate 8-phosphate phosphatase KdsC)
- kdsD (D-arabinose 5-phosphate isomerase KdsD)
- lpxA (acyl-)
- lpxK (tetraacyldisaccharide 4'-kinase)
- lpxL (lauroyl acyltransferase)
- lpxM (Lipid A biosynthesis myristoyltransferase)
- lpxP (palmitoleoyl acyltransferase)
- lpxT (lipid A-core phosphotransferase)
- opgE (phosphoethanolamine transferase OpgE)
- rfaD (ADP-L-glycero-D-mannoheptose 6-epimerase)
- rfbA (glucose-1-phosphate thymidylyltransferase 1)
- rfbB (dTDP-glucose 4,6-dehydratase 1)
- rfbC (dTDP-4-dehydrorhamnose 3,5-epimerase)
- rfbD (dTDP-4-dehydrorhamnose reductase)
- rfbX (polyisoprenol-linked O16-antigen repeat unit flippase)
- rffG (dTDP-glucose 4,6-dehydratase 2)
- rffH (glucose-1-phosphate thymidylyltransferase 2)
- ugd (UDP-glucose 6-dehydrogenase)
- waaA (KDO transferase)
- waaB (UDP-D-galactose:(glucosyl)lipopolysaccharide-1,6-D-galactosyltransferase)
- waaC (ADP-heptose:LPS heptosyltransferase 1)
- waaF (ADP-heptose--LPS heptosyltransferase 2)
- waaG
- waaJ (UDP-glucose:(glucosyl)LPS alpha-1,2-glucosyltransferase)
- waaL (O-antigen ligase)
- waaO (UDP-D-glucose:(glucosyl)LPS alpha-1,3-glucosyltransferase)
- waaP
- waaQ
- waaS
- waaU (putative ADP-heptose:LPS heptosyltransferase 4)
- waaY
- waaZ
- wbbI (beta-1,6-galactofuranosyltransferase WbbI)
- wbbJ
- wbbK (putative glycosyltransferase WbbK)
- wcaA (UDP-glucuronate:2-O-Ac-beta-D-Gal-(1->3)-alpha-L-Fuc-(1->4)-2/3-O-Ac-alpha-L-Fuc-(1->3)-beta-D-Glc-PP-Und beta-(1,3)-glucuronosyltransferase)
- wecA (UDP-N-acetylglucosamine--undecaprenyl-phosphate N-acetylglucosaminephosphotransferase)
- wzxC (colanic acid repeat unit flippase)
- wzzB (O-antigen co-polymerase)
- yhbX (putative hydrolase YhbX)

GO term: lipopolysaccharide metabolic process
The chemical reactions and pathways involving lipopolysaccharides, a group of related, structurally complex components of the outer membrane of Gram-negative bacteria. Lipopolysaccharides consist three covalently linked regions, lipid A, core oligosaccharide, and an O side chain. Lipid A is responsible for the toxicity of the lipopolysaccharide.
Identifier: GO:0008653
Synonyms: lipopolysaccharide metabolism; LPS metabolic process
Parent terms: is a macromolecule metabolic process; is a liposaccharide metabolic process
Child terms with annotated genes: lipopolysaccharide biosynthetic process (58)
